Organism: Rattus norvegicus
Source: Gene Ontology annotations
Aspect: molecular function
Evidence codes: IEA electronic annotation; ISO sequence orthology

Genes annotated directly (1):
- Cd160 (CD160 molecule): enables, IEA; ISO

Further genes annotated to more specific terms (2):
Ctsh, Klrd1

GO term: activating MHC class I receptor activity
Combining with a MHC class I protein complex to mediate signaling that activates a lymphocyte.
Identifier: GO:0032397
Parent terms: is a MHC class I receptor activity
Child terms with annotated genes: HLA-A specific activating MHC class I receptor activity (2)
